Gene set: Norovirus Hu/GII/BG1C0405/2012/BGD protein p48 (gene: POL)
Species: Homo sapiens
Database: Enrichr library Virus-Host PPI P-HIPSTer 2020
Set type: human proteins that interact, or are predicted to interact, with a virus or viral protein
Resource: http://phipster.org/

Genes (30):
ARHGEF11, BAG3, BRCA1, CD8A, CTNNB1, DAAM1, DIAPH1, ELAVL1, ENAH, EVL, EZR, FASLG, FMNL1, FN1, GRB2, HSP90AA1, MEX3C, MSN, NPM1, PDE4D, PFAS, SRC, SRPK2, STAT1, STAT3,
SUMO2, TARS1, VCAM1, WASF1, YLPM1
